Organism: Homo sapiens
Source: Harmonizome dataset GO Biological Process Annotations 2025
Set type: biological process
Association: gene-biological process associations from curated gene annotations
Measurement: association by literature curation

Genes (10):
IRF4, STAT3, IL6, SLAMF6, SOCS3, LY9, IL6ST, JAK1, IL6R, BATF

Gene list: T-helper 17 cell lineage commitment
The process in which a CD4-positive, alpha-beta T cell becomes committed to becoming a T-helper 17 cell, a CD4-positive, alpha-beta T cell with the phenotype RORgamma-t-positive that produces IL-17. (Gene Ontology, GO_0072540)
Link: http://amigo.geneontology.org/amigo/term/GO:0072540
